Organism: Danio rerio
Source: Alliance of Genome Resources disease annotations
Evidence codes: IEA electronic annotation

Associated genes (1):
- tmem216 (transmembrane protein 216): implicated via orthology, IEA based on TMEM216 (Hsa)

Disease: retinitis pigmentosa 98
A retinitis pigmentosa characterized by onset of night blindness in early childhood, with gradual loss of peripheral vision and later of central vision that has material basis in homozygous or compound heterozygous mutation in the TMEM216 gene on chromosome 11q12.
Identifier: DOID:0061109
Synonyms: RP98
Parent terms: is a autosomal recessive disease; is a retinitis pigmentosa
